Schwannomatosis
Homo sapiens, Enrichr library Rare Diseases GeneRIF Gene Lists

Set type: genes associated with a disease
Resource: https://www.ncbi.nlm.nih.gov/gene/about-generif

Genes (14):
TP53, PDPN, S100B, SMARCE1, NF2, CTNNA3, COQ6, MSH4, RB1, CD34, LATS1, SMARCB1, LZTR1, NF1
